Follicular Cells
Homo sapiens, Enrichr library PanglaoDB Augmented 2021

Set type: marker genes of a cell type
Resource: https://panglaodb.se/

Genes (110):
- TSHR (thyroid stimulating hormone receptor)
- PIK3C2G (phosphatidylinositol-4-phosphate 3-kinase catalytic subunit type 2 gamma)
- ABCG5 (ATP binding cassette subfamily G member 5)
- ADH4 (alcohol dehydrogenase 4 (class II), pi polypeptide)
- SLC6A4 (solute carrier family 6 member 4)
- SLC15A1 (solute carrier family 15 member 1)
- ITIH1 (inter-alpha-trypsin inhibitor heavy chain 1)
- CYP4F12 (cytochrome P450 family 4 subfamily F member 12)
- BHMT (betaine--homocysteine S-methyltransferase)
- NAT8 (N-acetyltransferase 8 (putative))
- LECT2 (leukocyte cell derived chemotaxin 2)
- AGXT (alanine--glyoxylate aminotransferase)
- GSTA2 (glutathione S-transferase alpha 2)
- SLC7A9 (solute carrier family 7 member 9)
- ANKS4B (ankyrin repeat and sterile alpha motif domain containing 4B)
- SLC22A9 (solute carrier family 22 member 9)
- SERPINA7 (serpin family A member 7)
- APOB (apolipoprotein B)
- ASGR1 (asialoglycoprotein receptor 1)
- MIA2 (MIA SH3 domain ER export factor 2)
- FMO5 (flavin containing dimethylaniline monoxygenase 5)
- FMO3 (flavin containing dimethylaniline monoxygenase 3)
- SLC23A1 (solute carrier family 23 member 1)
- HSD17B2 (hydroxysteroid 17-beta dehydrogenase 2)
- LIPC (lipase C, hepatic type)
- KCNIP3 (potassium voltage-gated channel interacting protein 3)
- FAM3B (FAM3 metabolism regulating signaling molecule B)
- ALDOB (aldolase, fructose-bisphosphate B)
- C4BPB (complement component 4 binding protein beta)
- SULT2A1 (sulfotransferase family 2A member 1)
- CDH16 (cadherin 16)
- GSTA1 (glutathione S-transferase alpha 1)
- APOC3 (apolipoprotein C3)
- SPTLC3 (serine palmitoyltransferase long chain base subunit 3)
- PRLR (prolactin receptor)
- PLA2G12B (phospholipase A2 group XIIB)
- ACSM2A (acyl-CoA synthetase medium chain family member 2A)
- C8B (complement C8 beta chain)
- KNG1 (kininogen 1)
- HNF4A (hepatocyte nuclear factor 4 alpha)
- TPO (thyroid peroxidase)
- ABCG8 (ATP binding cassette subfamily G member 8)
- TAT (tyrosine aminotransferase)
- TMEM45B (transmembrane protein 45B)
- DIO1 (iodothyronine deiodinase 1)
- FRK (fyn related Src family tyrosine kinase)
- AQP7 (aquaporin 7)
- HGD (homogentisate 1,2-dioxygenase)
- OIT3 (oncoprotein induced transcript 3)
- PRODH2 (proline dehydrogenase 2)
- PLG (plasminogen)
- SERPINA10 (serpin family A member 10)
- ITIH2 (inter-alpha-trypsin inhibitor heavy chain 2)
- SLC5A9 (solute carrier family 5 member 9)
- CPN2 (carboxypeptidase N subunit 2)
- CYP3A5 (cytochrome P450 family 3 subfamily A member 5)
- F11 (coagulation factor XI)
- PON3 (paraoxonase 3)
- UGT2A3 (UDP glucuronosyltransferase family 2 member A3)
- NCMAP (non-compact myelin associated protein)
- C8A (complement C8 alpha chain)
- HNF1A (HNF1 homeobox A)
- SLC17A2 (solute carrier family 17 member 2)
- ALB (albumin)
- ACKR2 (atypical chemokine receptor 2)
- SLC17A3 (solute carrier family 17 member 3)
- PAH (phenylalanine hydroxylase)
- CYP8B1 (cytochrome P450 family 8 subfamily B member 1)
- CYP4A11 (cytochrome P450 family 4 subfamily A member 11)
- IYD (iodotyrosine deiodinase)
- SERPINA6 (serpin family A member 6)
- SPATA6L (spermatogenesis associated 6 like)
- PDZK1 (PDZ domain containing 1)
- UGT2B7 (UDP glucuronosyltransferase family 2 member B7)
- CYP3A7 (cytochrome P450 family 3 subfamily A member 7)
- HP (haptoglobin)
- SLC26A7 (solute carrier family 26 member 7)
- CYP2C9 (cytochrome P450 family 2 subfamily C member 9)
- UPB1 (beta-ureidopropionase 1)
- ANGPTL3 (angiopoietin like 3)
- SLC17A1 (solute carrier family 17 member 1)
- SERPINA4 (serpin family A member 4)
- SLC28A1 (solute carrier family 28 member 1)
- HAO2 (hydroxyacid oxidase 2)
- A1CF (APOBEC1 complementation factor)
- TTF1 (transcription termination factor 1)
- FOXE1 (forkhead box E1)
- AFM (afamin)
- SLC2A2 (solute carrier family 2 member 2)
- KLB (klotho beta)
- UGT1A1 (UDP glucuronosyltransferase family 1 member A1)
- RORC (RAR related orphan receptor C)
- SLC22A7 (solute carrier family 22 member 7)
- ABCC6 (ATP binding cassette subfamily C member 6)
- SLC16A11 (solute carrier family 16 member 11)
- TG (thyroglobulin)
- SLC17A4 (solute carrier family 17 member 4)
- NR1H4 (nuclear receptor subfamily 1 group H member 4)
- CYP4A22 (cytochrome P450 family 4 subfamily A member 22)
- SMLR1 (small leucine rich protein 1)
- ENPP7 (ectonucleotide pyrophosphatase/phosphodiesterase 7)
- AGXT2 (alanine--glyoxylate aminotransferase 2)
- PCK1 (phosphoenolpyruvate carboxykinase 1)
- CYP3A4 (cytochrome P450 family 3 subfamily A member 4)
- C6 (complement C6)
- ACSM2B (acyl-CoA synthetase medium chain family member 2B)
- CYP4F3 (cytochrome P450 family 4 subfamily F member 3)
- SLC3A1 (solute carrier family 3 member 1)
- HMGCS2 (3-hydroxy-3-methylglutaryl-CoA synthase 2)
- SLC10A1 (solute carrier family 10 member 1)
